Organism: Mus musculus
Source: MSigDB 2026.2.Mm, Mammalian Phenotype Ontology

Members (13):
Asxl1, Bccip, Col10a1, Dkc1, Gata1, Ggt1, Gstk1, Ikzf1, Il10, Lyn, Psmb10, Spi1, Trp53

Set: MP_DECREASED_SPLEEN_RED_PULP_AMOUNT
reduction in the quantity of the parenchymatous tissue network of the spleen that consists of loose plates or cords (sinuses) infiltrated with red blood cells where most of the blood filtration occurs and degenerate erythrocytes are removed from the circulation
Exact source: MP:0008477
